plasma membrane protein complex
Drosophila melanogaster, Gene Ontology annotations

Any protein complex that is part of the plasma membrane.

Identifier: GO:0098797
Parent terms: is a membrane protein complex; part of plasma membrane
Child terms with annotated genes: voltage-gated sodium channel complex (3); heterotrimeric G-protein complex (14); sodium:potassium-exchanging ATPase complex (7); voltage-gated calcium channel complex (8); voltage-gated potassium channel complex (12); dystrophin-associated glycoprotein complex (10); dystroglycan complex (4); sarcoglycan complex (3); syntrophin complex (2); inaD signaling complex (10); catenin complex (8); flotillin complex (2); histamine-gated chloride channel complex (2); AP-2 adaptor complex (6); clathrin coat of coated pit (9); death-inducing signaling complex (1); plasma membrane proton-transporting V-type ATPase complex (14); subapical complex (11); NADPH oxidase complex (2); ATP-binding cassette (ABC) transporter complex (6); gamma-secretase complex (4); plasma membrane signaling receptor complex (40); amino acid transport complex (2); Wnt-Frizzled-LRP5/6 complex (2)
Aspect: cellular component
Evidence codes: IEA electronic annotation

Genes annotated directly (1):
- AP-2sigma (Adaptor Protein complex 2, sigma subunit): part of, IEA

Further genes annotated to more specific terms (164):
alpha-Cat, AP-1-2beta, AP-2alpha, AP-2mu, Apc, Apc2, aph-1, aPKC, arm, arr, Atpalpha, babo, Ca-alpha1D, Ca-alpha1T, Ca-beta, Ca-Ma2d, cac, Cad86C, CadN2, CD98hc, CG10226, CG11069, CG11703, CG16868, CG17760,
CG1806, CG30054, CG33310, CG43324, CG5250, Chc, Clc, clumsy, crb, cta, dah, Dg, Dpp10, Duox, Dyb, Dys, eag, Elk, Eps-15, Fadd, Fkbp59, Flo1, Flo2, fz2, GABA-B-R1,
GABA-B-R2, GABA-B-R3, Galphaf, Galphai, Galphao, Galphaq, Galphas, Gbeta13F, Gbeta5, Gbeta76C, Ggamma1, Ggamma30A, GluRIA, GluRIB, GluRIIA, GluRIIB, GluRIIC, GluRIID, GluRIIE, HisCl1, Hk, if, Ih, inaC, inaD,
inaF-B, InR, ItgaPS4, ItgaPS5, Itgbn, JhI-21, KaiR1D, KCNQ, lft, Mdr49, Mdr50, Mdr65, mew, mGluR, Moe, mys, nAChRalpha1, nAChRalpha2, nAChRalpha3, nAChRalpha4, nAChRalpha5, nAChRalpha6, nAChRalpha7, nAChRbeta1, nAChRbeta2,
nAChRbeta3, NaCP60E, Nct, Neto, ninaC, ninaE, Nmdar1, Nmdar2, norpA, Nox, nrv1, nrv2, nrv3, NtR, ort, par-6, para, Patj, pen-2, Psn, put, sax, scb, Scgalpha, Scgbeta,
Scgdelta, sdt, Sec5, sei, Sh, Shab, Shal, Shaw, Shawl, shg, snu, Spt, Sry-alpha, stj, stnB, stol, Syn1, Syn2, tkv, trp, trpl, VAChT, veli, Vha100-2, Vha13,
Vha14-1, Vha16-1, Vha26, Vha36-1, Vha44, Vha55, Vha68-2, VhaAC39-1, VhaAC39-2, VhaM9.7-b, VhaPPA1-1, VhaSFD, wit, Zyx
